monoatomic ion channel activity
Aspergillus nidulans FGSC A4, Gene Ontology annotations

Enables the facilitated diffusion of a monoatomic ion (by an energy-independent process) by passage through a transmembrane aqueous pore or channel without evidence for a carrier-mediated mechanism. May be either selective (it enables passage of a specific ion only) or non-selective (it enables passage of two or more ions of same charge but different size).

Identifier: GO:0005216
Parent terms: is a monoatomic ion transmembrane transporter activity; is a channel activity
Child terms with annotated genes: voltage-gated monoatomic ion channel activity (7); monoatomic anion channel activity (5); monoatomic cation channel activity (35); mechanosensitive monoatomic ion channel activity (3); ligand-gated monoatomic ion channel activity (7)
Aspect: molecular function
Evidence codes: IEA electronic annotation

Genes annotated directly (1):
- cch1 (calcium channel protein CCH1): enables, IEA

Further genes annotated to more specific terms (40):
ANIA_04927, ANIA_08069, ANIA_02251, ANIA_02308, ANIA_10032, ANIA_11499, atp4, ANIA_05167, ANIA_09146, ANIA_02880, ANIA_05367, ANIA_06287, ANIA_00943, ANIA_07571, ANIA_04402, ANIA_08842, ANIA_02315, ANIA_00229, ANIA_00252, atp8, ANIA_06071, ANIA_01133, ANID_20010, ANIA_10056, ANIA_10626,
ANIA_04508, ANIA_04510, ANIA_06909, ANIA_01523, ANIA_11303, ANIA_11565, ANIA_06311, ANIA_10250, ANIA_02823, yvc1, ANIA_10047, ANIA_06631, ANIA_11444, ANIA_06053, ANID_20004
